microRNA set: Blood
Species: Mus musculus
Database: miEAA, miRWalk Organs mature

microRNAs (5):
mmu-miR-100-5p, mmu-miR-125b-5p, mmu-miR-223-3p, mmu-miR-100-3p, mmu-miR-126a-3p
